Transcription factor: PRDM1 (PR/SET domain 1)
Species: Homo sapiens
Database: ChEA3 tissue library, liver
Content: genes co-expressed with the factor in samples of this tissue

Co-expressed genes (300):
RIPOR2, CBLB, LINGO2, EMB, ZFP36L2, PIK3R5, LY75, NMUR1, PGF, OFD1, ZNF614, STK39, THEMIS2, S1PR4, FGR, ITGB2, UBE2Q2, SLA, RUNX3, CORO7, MEX3C, PTK2B, SNAI3, ARHGEF1, SLC1A3,
OSBPL2, SLC25A36, ABCA7, MYO1F, HOOK3, CYTIP, LINGO3, DENND1C, FLRT3, CORO1A, MYO1G, FLRT2, OTX2, ZNF600, PLEKHH1, GFI1, RGL4, AFP, GMIP, C16orf54, LSP1, PPP4R3A, CSF3R, FGD3, MICAL1,
MYLIP, TSC22D3, ADGRE5, HSH2D, ARHGEF3, RAC2, APBB1, LCP1, ARHGAP45, CCDC88B, PWWP3B, MFSD6L, ZNF761, HNRNPA1P27, ALOX15B, FYRD1, S100A13, CCDC88C, RASA2, PTPRE, SPINK1, RASAL3, CD53, STAT4, DEF6,
P2RY6, ZNF223, STK10, REEP1, CAPRIN2, DCAF5, SIPA1L1, ITGAM, TNFAIP3, ANKRD13A, DNASE1, CST7, PPP3CC, SRSF5, ABI3, RNF166, ZNF160, KIR2DL4, FOSL2, CARD11, NPC1, LAMA1, SYTL3, PIM2, GJA1,
ZBP1, GPATCH8, GPR132, GGT3P, NCR1, INPP5D, BIN1, TMC8, SH2D2A, CARMIL2, OTULINL, HSPA5, TBC1D10C, MOB3A, MAPK1, SLC7A6, IL18RAP, APBA2, ITK, KLRD1, AKAP17A, S1PR5, PTGER4, SEPTIN1, USP28,
AC078899.3, ETS1, ARHGAP30, FYN, HAPLN3, PPP1R15A, MS4A18, PVRIG, TSPYL2, SBK1, NT5C2, EFHD2, TMEM229B, MCTP2, AK4, RPRM, BRD2, LGI4, CTSW, HSP90B1, NEU1, LL0XNC01-131B10.2, ZNF611, ANAPC4, RP11-420K14.1,
CXCL17, LAX1, MALT1, ARL4C, SH2D1B, SYT6, ZAP70, VN1R51P, ARHGAP26, IL10RA, GNPTAB, BRSK1, CLDN18, CASK, PITX2, PTPRC, PTPRCAP, GLCCI1, ZNF615, CYMP, MAGED4B, PKDCC, TAGAP, GPC3, PARM1,
SH3KBP1, EHD1, MFGE8, SASH3, MYO3A, STK26, YWHAZ, IL2RG, DOCK3, ZNF432, LCP2, MAP4K1, ARHGAP25, RBPJ, LHFPL2, RUNX2, FCMR, PRF1, PARP8, SELPLG, ZFP36, INPP4A, MOSPD1, FCRL6, STX3,
HEPH, CXCR4, SPINT1, TBX21, CYTH1, CXCR1, ALOX5AP, STK17B, RP11-705C15.2, CD247, JAK3, ZNF486, RCBTB1, PTPRM, CACHD1, ADAM8, RASSF1, NKG7, PRPF39, SLAMF6, APOBEC3G, TMIGD2, COL4A6, GIPR, FNBP4,
GOLM1, BTG1, NHS, GPR25, REM2, MXD1, VEGFA, ACAP1, RASSF5, ZBTB40, SALL4, PPP1R3D, CTSV, MMP8, MYO9A, TRAF3IP3, GZMA, CCL3, SACM1L, NDNF, TOP3B, GRK6, TRBJ2-7, ZNF320, KLRF1,
COL4A5, GZMM, TCEAL9, PRKCH, NRDC, KIR3DL2, NCR3, HCLS1, ELMO2, SUSD6, RFX6, PDIA3, PTPN6, ZNF211, KLHL1, MAPKBP1, TRBJ2-2, TRGC1, FSD1, RBM11, BCORL1, KPNA3, KLRK1, DUSP13B, SIPA1,
OCLN, GGTLC5P, PDIA4, TRPM2, GZMB, PIK3CD, DDX5, GAS2L1P2, LY75-CD302, ANKRD13D, CCND3, FCRL3, MARCKS, ZNF558, TXK, IHH, PLXNC1, RCC2P6, ADD3, HTR1E, ARID3B, MOB3B, ENTREP2, FAM220CP, TKTL1
